ribosomal subunit export from nucleus
Danio rerio, Gene Ontology annotations

The directed movement of a ribosomal subunit from the nucleus into the cytoplasm.

Identifier: GO:0000054
Synonyms: ribosomal subunit export from cell nucleus; ribosomal subunit export out of nucleus; ribosomal subunit transport from nucleus to cytoplasm; ribosomal subunit-nucleus export
Parent terms: is a ribosome localization; is a nuclear export; is a establishment of organelle localization; part of ribosome biogenesis
Child terms with annotated genes: ribosomal large subunit export from nucleus (7); ribosomal small subunit export from nucleus (6)
Aspect: biological process
Evidence codes: IBA biological aspect of ancestor

Genes annotated directly (2):
- eif6 (eukaryotic translation initiation factor 6): involved in, IBA
- lsg1 (large 60S subunit nuclear export GTPase 1): involved in, IBA

Further genes annotated to more specific terms (8):
- ltv1 (LTV1 ribosome biogenesis factor)
- nmd3 (NMD3 ribosome export adaptor)
- npm1a (nucleophosmin 1a)
- npm1b (nucleophosmin 1b)
- nup88 (nucleoporin 88)
- ran (RAN, member RAS oncogene family)
- sdad1 (SDA1 domain containing 1)
- xpo1a (exportin 1 (CRM1 homolog, yeast) a)
